iModulon: single_gene_1 iModulon
Species: Sulfolobus acidocaldarius DSM 639
Database: iModulonDB, dataset modulome
Category: Uncharacterized
Method: independent component analysis of an RNA expression compendium
Expression variance explained: 0.16%

Member genes:
- SACI_RS11930: hypothetical protein
